BL6680 (SETD7)
Homo sapiens, Harmonizome dataset NURSA Protein Complexes

Set type: protein complex
Association: protein-protein complex associations by identification of protein in complex recovered using IP-MS
Measurement: protein complex by immuno-precipitation followed by mass spectrometry

Genes (202):
U2AF1 TKT SIRT1 TRIM21 EEF1A2 DDX17 RACGAP1 DDX5 ANXA2 POLDIP3 EEF1G EIF4G1 NUMA1 DSP SMARCA4 INTS1 RANBP2 EPS15L1 EXOSC4 TUBB2A RPL7 MOB1A TUBGCP4 KPNB1 MZT2B
NUP153 HSP90B1 SFPQ IQGAP1 RGPD3 XPO1 DDB1 HNRNPK LIMCH1 HSPB1 RFC2 MSH2 ATAD5 CCT5 NEDD1 YWHAQ NIBAN2 MSH6 ADNP CCT7 UBXN4 TPI1 DIDO1 SNRNP200 TUBA3E
RUVBL2 ANXA1 HSPA1B CKAP5 WDR82 ACTA1 YWHAZ PRDX1 HCFC1 BLM HDLBP ENO1 HNRNPU TUBGCP3 SUB1 PBRM1 TAGLN3 PPP1CB EP400 CAPNS1 RAD50 TUBG1 TUBA1C TUBG2 DNM2
HSPA5 GCN1 TANC2 UBQLN4 KIF23 TCOF1 KIF2C GAPDH TARDBP RPRD2 DDIT4 KIF5C HSPA2 RUVBL1 EEF1A1 DDX46 RFC3 CHD8 MAD1L1 RFC4 SMC1A PARP1 HNRNPM DSG1 CCT4
CCAR2 LDHA NPM1 RCN1 LYZ TUBB3 PCBP1 PUF60 FLYWCH2 RAVER1 KIFC1 HLTF HNRNPA0 KIF22 FUBP1 CCT2 LCN1 COPZ1 TICRR PML ACTC1 TUBGCP6 CNOT11 PCBP3 MKI67
API5 VIM CNOT9 ANLN PCBP2 TUBB4B ACTG1 CNOT1 WIZ GTF3C3 TUBGCP2 RPS27A HSP90AA1 SMARCC2 SEPTIN9 NDRG1 DDX3Y ELOC RPL8 PCMTD1 GTF2I LAS1L TRIM28 HSPA1L PLOD3
CCT8 EXOSC2 DCD TXN HSPA8 EIF4A2 HSPA6 TOP2A TUBB6 LMNA SMARCE1 YWHAG DDX39A FHL3 PANK4 PURA HELLS NCOR2 EXOSC6 TUBB GTF3C1 PPIA PCMT1 TUBGCP5 MLH1
TPX2 PURB WRNIP1 HSP90AB1 HDAC1 C4B FLNA LDHB IGFBP3 PTBP1 TUBA1B NACA DDX19A MATR3 EIF4A3 FEN1 EEF2 PRDX2 MYH9 PHGDH KHSRP TPR SETD7 PRKDC TUBB7P
CHD4 RIF1
